Organism: Homo sapiens
Source: Rat Genome Database disease ontology annotations
Evidence codes: IAGP association of genotype and phenotype

Genes annotated directly (1):
- CRIPT (CXXC repeat containing interactor of PDZ3 domain): IAGP from ClinVar; IAGP from OMIM; IAGP from ClinVar PMID:28492532

Disease: SHORT STATURE WITH MICROCEPHALY AND DISTINCTIVE FACIES
Identifier: DOID:9004904
Synonyms: CRIPT-RELATED DISORDER; ROTHMUND-THOMSON SYNDROME TYPE 3; ROTHMUND-THOMSON SYNDROME, TYPE 3
Parent terms: is a microcephaly; is a Facies; is a Dwarfism
